Organism: Homo sapiens
Source: Enrichr library GeneSigDB
Set type: gene signatures transcribed from tables of published papers
Resource: https://pubmed.ncbi.nlm.nih.gov/22110038/

Genes (13):
- ERBB2 (erb-b2 receptor tyrosine kinase 2)
- FBXL20 (F-box and leucine rich repeat protein 20)
- GRB7 (growth factor receptor bound protein 7)
- IKZF3 (IKAROS family zinc finger 3)
- MIEN1 (migration and invasion enhancer 1)
- NEUROD2 (neuronal differentiation 2)
- PNMT (phenylethanolamine N-methyltransferase)
- PPP1R1B (protein phosphatase 1 regulatory inhibitor subunit 1B)
- RPL19 (ribosomal protein L19)
- STAC2 (SH3 and cysteine rich domain 2)
- STARD3 (StAR related lipid transfer domain containing 3)
- TCAP (titin-cap)
- ZPBP2 (zona pellucida binding protein 2)

Gene set: 20158880-ST-c
Study: PMID:20158880
